mir-368
Homo sapiens, miEAA, miRBase Family precursor

microRNAs (4):
hsa-mir-376a-1, hsa-mir-376a-2, hsa-mir-376b, hsa-mir-376c
